Organism: Mus musculus
Source: Gene Ontology annotations
Aspect: biological process
Evidence codes: IBA biological aspect of ancestor; IEA electronic annotation; IMP mutant phenotype; ISO sequence orthology

Genes annotated directly (7):
- Abcb4 (ATP-binding cassette, sub-family B member 4): involved in, IMP PMID:8106172
- Casr (calcium-sensing receptor): involved in, ISO; IEA
- Fabp1 (fatty acid binding protein 1, liver): acts upstream of or within, IMP PMID:19136665
- Nherf1 (NHERF family PDZ scaffold protein 1): involved in, IMP PMID:20404332
- Slc51a (solute carrier family 51, alpha subunit): involved in, IEA; ISO
- Slc51b (solute carrier family 51, beta subunit): involved in, IBA; IEA; ISO
- Stard10 (StAR related lipid transfer domain containing 10): acts upstream of or within, IMP (occurs in liver) PMID:23200860

GO term: bile acid secretion
The regulated release of bile acid, composed of any of a group of steroid carboxylic acids occurring in bile, by a cell or a tissue.
Identifier: GO:0032782
Parent terms: is a monocarboxylic acid transport; is a acid secretion
